Organism: Homo sapiens
Source: Enrichr library BioPlex 2017
Set type: proteins that physically interact with the named protein or belong to its complex
Resource: http://bioplex.hms.harvard.edu/

Genes (14):
AKIRIN1, BUD31, IPO9, PPID, PSMB2, PSMB3, RAN, RGPD3, RGPD5, RGPD8, RNF123, SPG21, TOMM34, UBAC1

Set: AKIRIN2
